Organism: Mus musculus
Source: Enrichr library MGI Mammalian Phenotype 2017
Set type: genes associated with a phenotype

Genes (26):
Adra1b Bmal1 Cga Dnaja1 Egr1 Fkbp4 Fshr Gdf7 Gnrh1 Gnrhr Grtp1 Hoxa13 Kiss1r Lasp1 Lepr Lhb Lhx3 Mboat7 Nkx3-1 Ptch1 Rln1 Safb Srd5a2 Star Tmem248
Txndc5

Gene set: MP:0001157 small seminal vesicle
